# PMC4811486-oncotarget-07-1633-s004.xlsx-GM SREBP1-NAME SREBF1

Organism: Homo sapiens
Source: Enrichr library Rummagene transcription factors
Set type: gene sets mined from supplementary tables of open-access papers
Resource: https://rummagene.com/

Genes (118):
KLF5 MEF2A ELF5 TP53 FOXF2 NFYA NRF1 REST FOXP2 FOXC1 PPARG FOSL2 REL SPIB NKX3-1 FOXP1 ESR2 NR3C1 ELK4 GATA2 SP1 ZBTB33 NFATC2 ZNF263 HNF4A
MEF2C JUNB TFAP2C ETS1 SP2 SOX9 EHF USF2 YY1 E2F1 STAT1 STAT3 NFKB1 FOS CEBPB HSF1 NR2C2 IRF2 AR CTCF HNF1A ELF1 FOXI1 E2F3 TBP
ZNF354C SPI1 ESRRA SREBF1 RREB1 ZEB1 INSM1 TEAD1 SRY E2F6 E2F4 TP63 SREBF2 HLF PBX1 GATA3 HINFP BRCA1 HOXA5 FLI1 RUNX1 CREB1 EGR1 RUNX2 JUND
EGR2 EBF1 MAFK FOXH1 FEV MAFF TFAP2A IRF1 CDX2 SOX10 HNF1B HNF4G NFYB RFX5 TBXT NR4A2 MAX FOSL1 FOXO3 THAP1 PLAG1 SRF FOXD1 ARID3A GABPA
FOXL1 NFIL3 ESR1 ELK1 NFIC NR2F1 PAX5 JUN NHLH1 RELA POU2F2 FOXA1 RFX2 USF1 PRDM1 TCF7L2 NFE2L2 CEBPA

Study: PMC4811486
